Relations of Homo sapiens DDIT3 in MSigDB transcription factor motif sets, through Pathway Commons

DDIT3 controls expression of ABLIM1; ACTC1; ADM; ADSS2; AHCYL2; AHNAK; ANKRD28; AP2A1; ARHGEF6; ATF3 [PMID 38282657]; ATM; ATXN7L2; B3GALNT1; BCL11A; BCL2L11 [PMID 12637528, 12913110, 14981546, 15824087, 16266983, 16373335 and 9 more]; BHLHE40; BORCS7; BPTF; C3orf36; CACNA1E; CACNB2; CARS1; CASK; CAST; CBX8.
DDIT3 controls expression of CD247; CDK14; CDK5; CDK6; CEBPB; CNTFR; CNTN6; COL6A3; CREBZF; CTNND1; CYP51A1; CYP7A1; DACH1; DPYSL2; DSEL; DYRK1B; EIF4A1; EIF4A2; ETF1; EVX1; EXOSC6; FAR2; FBXO11; FGF11; FGF14.
DDIT3 controls expression of FGF21; FSBP; FST; FUT11; GABRA1; GARS1; GCG; GGN; GGNBP2; GLRA2; GLRX5; GLUD1; GNB3; GPHN; GPR27; H1-4; H2BC5; HERPUD1; HEXIM1; HHEX; HJV; HMGB1; HMGB2; HMGN2; HMOX2.
DDIT3 controls expression of HOXA11; HOXA13; HOXA5; HOXB7; HOXB9; HOXC5; HTN1; HTR2C; IARS1; ID2; IGSF9B; IL23A; IMMT; INPP4A; IRS4; ISL1; ITGA3; ITGB1BP2; ITGB3BP; ITPR1; JAKMIP2; JMJD1C; KCNN2; KCTD15; KDM3B.
DDIT3 controls expression of KITLG; KLF12; KLF3; KLF3-AS1; KMT2B; KMT2D; KTN1; LASP1; LCOR; LMO3; LMO4; LRATD2; LRP2; LRRTM4; LURAP1L; MAML3; MAP2K6; MAP4; MBNL1; MCC; MEF2C; MEIS1; MIDEAS; MOAP1; MOSPD1.
DDIT3 controls expression of MYL1; NDC1; NFE2L2 [PMID 25568320]; NFKBIA; NIBAN1; NKX2-1; NPAS3; NPAT; NSD3; NSMCE2; NTRK2; NTRK3; NUAK1; OTOS; OTUD4; PCDH17; PCDH18; PCDH7; PCDH9; PCYT2; PDZD4; PDZRN4; PER1; PHF21A; PHF6.
DDIT3 controls expression of PHOX2B; PID1; PIP4K2B; PLEKHA6; PLXNC1; PLXND1; PPARGC1A; PPL; PPP2R2A; PRDM1; PRR11; PTBP3; PTCD2; PTCH1; RAB3IP; RAI1; RHBDL3; RHOJ; RIMS1; RNF121; RNF19A; RNF220; RNF43; ROGDI; RTP1.
DDIT3 controls expression of RUNX1T1; S100A9; SARS1; SEMA5B; SERBP1; SERPINF1; SESN2; SESN3; SFRP2; SGIP1; SH3GLB2; SHLD2; SKA2; SLC12A5; SLC16A11; SLC35A5; SLC35D1; SLC38A2; SLC4A2; SLC6A2; SLITRK3; SMOC2; SNCAIP; SOX4; SPATC1.
DDIT3 controls expression of SRPK2; SRSF2; STAC; STC1; STK40; STMN1; SUPT16H; SYNCRIP; TAC4; TBCC; TBL1X; TFAP2B; TFAP2D; TFAP4; TM6SF1; TMEM164; TMEM178A; TNPO3; TOB1; TPPP3; TRERF1; TRIB1; TTN; TYRO3; USP9X.
DDIT3 controls expression of UVRAG; VDR; VEGFA; VIS1; WIPF1; WWP2; YBX3; ZBTB10; ZBTB11; ZBTB37; ZHX2; ZNF362; ZNF532.
DDIT3 has its expression controlled by AHR; ATF1; BACH1; BACH2; CEBPA; CEBPB; ELF2; ELK1; ESRRA; ETS1; ETV7; FOXM1; GABPA; GABPB1; GABPB2; HLF; IRF1; JUN; MAZ; MEIS1; MYB; NF1; NRF1; PAX4; SREBF1.
DDIT3 has its expression controlled by STAT3; TAL1; TCF3; TCF4; TEAD1; TFAP4; TP53; VDR; ZBTB14.